GO term: L-tyrosine binding
Species: Sus scrofa
Database: Gene Ontology annotations
Description: Binding to L-tyrosine, 2-amino-3-(4-hydroxyphenyl)propanoic acid.
Identifier: GO:0072545
Synonyms: L-Tyr binding
Parent terms: is a amino acid binding; is a carboxylic acid binding; is a cation binding
Aspect: molecular function
Evidence codes: IBA biological aspect of ancestor; IEA electronic annotation

Genes annotated directly (2):
- A0A286ZZS9: enables, IEA; IBA
- F1SG22: enables, IEA; IBA
